Shock
Homo sapiens, Rat Genome Database disease ontology annotations

A pathological condition manifested by failure to perfuse or oxygenate vital organs.

Identifier: DOID:9002549
Synonyms: Circulatory Collapse; Circulatory Failure; Hypovolemic Shock
Parent terms: is a Pathologic Processes
Child terms with annotated genes: Systemic Inflammatory Response Syndrome (387); Traumatic Shock (3); Hemorrhagic Shock (58); Multiple Organ Failure (28); Cardiogenic Shock (8)
Further genes annotated only to more specific terms: 404
Evidence codes: EXP inferred from experiment; IAGP association of genotype and phenotype; IEP expression pattern; ISO sequence orthology

Genes annotated directly (7):
- XDH (xanthine dehydrogenase): treatment, ISO PMID:1662198
- MAPK1 (mitogen-activated protein kinase 1): treatment, ISO PMID:29110153
- MAPK3 (mitogen-activated protein kinase 3): treatment, ISO PMID:29110153
- TNF (tumor necrosis factor): treatment, ISO PMID:2040364; ISO PMID:7537468
- ITGB3 (integrin subunit beta 3): IAGP from ClinVar PMID:16199547
- AVP (arginine vasopressin): EXP from CTD PMID:10570779
- CD40LG (CD40 ligand): IEP PMID:20490890
